Cell type: M2 macrophage, Blood, Glioma
Species: Homo sapiens
Database: CellMarker 2.0
Cell Ontology: CL:0000890
Papers: Tuning the Tumor Myeloid Microenvironment to Fight Cancer. Frontiers in immunology 2019 (PMID 31402908)
Tissue: Blood
Condition: Glioma

Marker genes (1):
- IL10 (interleukin 10): review (PMID 31402908)
